Perimyotis subflavus: curated Gene Ontology annotations
Source: UniProt-GOA
Evidence codes: ISS sequence or structural similarity

mitochondrial inner membrane (cellular component, GO:0005743)
- MT-CYB (Cytochrome b): located in, ISS
